GO term: NAD+-protein-serine ADP-ribosyltransferase activity
Species: Bos taurus
Database: Gene Ontology annotations
Description: Catalysis of the reaction: L-seryl-[protein] + NAD+ = H+ + nicotinamide + O-(ADP-D-ribosyl)-L-seryl-[protein].
Identifier: GO:0140805
Parent terms: is a NAD+-protein mono-ADP-ribosyltransferase activity
Aspect: molecular function
Evidence codes: IEA electronic annotation; ISS sequence or structural similarity

Genes annotated directly (2):
- PARP2 (poly(ADP-ribose) polymerase 2): enables, IEA
- PARP1 (poly(ADP-ribose) polymerase 1): enables, ISS; IEA
